cleavage furrow initiation defective early emb WBPhenotype:0001885
Caenorhabditis elegans, WormEnrichr library RNAi Phenotypes WormBase 2018

Set type: genes associated with a phenotype

Genes (52):
- air-2 (Aurora/IPL1-related protein kinase 2)
- arf-1 (ADP-ribosylation factor 1-like 2)
- arx-2 (Actin-related protein 2)
- atn-1 (Alpha-actinin, sarcomeric)
- atx-2 (Ataxin-2 homolog;Sm domain-containing protein)
- calu-1 (EF-hand domain-containing protein;Reticulocalbin-3)
- chc-1 (putative clathrin heavy chain 1)
- cnx-1 (Calnexin)
- copb-1 (Coatomer subunit beta)
- cpn-1 (Calponin-homology (CH) domain-containing protein)
- cyk-4 (Rac GTPase-activating protein 1)
- dyn-1 (Dynamin)
- ecps-1 (Proteasome component Ecm29 N-terminal domain-containing protein)
- enpl-1 (Endoplasmin homolog)
- esyt-2 (C2 domain-containing protein)
- F35A5.8 (BAR domain-containing protein;SH3 domain-containing GRB2-like protein B1)
- gdi-1 (Rab GDP dissociation inhibitor)
- gpr-1 (G-protein regulator 1)
- gpr-2 (G-protein regulator 2)
- gsp-2 (Serine/threonine-protein phosphatase PP1-beta)
- H31G24.1 (Basic proline-rich protein)
- ifa-1 (Intermediate filament protein A;Intermediate filament protein ifa-1)
- jac-1 (Fibronectin type-III domain-containing protein;Juxtamembrane domain-associated catenin)
- kel-8 (BACK domain-containing protein;BTB domain-containing protein;Kelch-like protein 8)
- klp-12 (Kinesin-like protein klp-12)
- klp-19 (Kinesin-like protein klp-19)
- let-502 (Rho-associated protein kinase let-502)
- mlc-4 (Myosin regulatory light chain)
- nmy-2 (Myosin-11)
- npp-20 (Protein SEC13 homolog)
- par-2 (RING-type domain-containing protein)
- par-3 (PDZ domain-containing protein;Partitioning defective protein 3)
- pes-7 (Calponin-homology (CH) domain-containing protein)
- pfn-1 (Profilin-1)
- plk-1 (Serine/threonine-protein kinase plk-1)
- plst-1 (Calponin-homology (CH) domain-containing protein)
- R09B5.11 (Facilitated glucose transporter homolog)
- rab-7 (Ras-related protein Rab-7a)
- rga-8 (Rho-GAP domain-containing protein)
- rig-4 (Protein sidekick homolog)
- rme-1 (Dynamin-type G domain-containing protein)
- scyl-1 (Protein kinase domain-containing protein)
- sec-3 (Exocyst complex component 1)
- sec-31 (WD_REPEATS_REGION domain-containing protein)
- snx-1 (PX domain-containing protein)
- swsn-6 (Actin-related protein 4)
- W03C9.5 (PTK2)
- Y57A10A.4 (SPK domain-containing protein)
- Y57A10A.5 (SPK domain-containing protein)
- Y73B3B.1 (Calponin-homology (CH) domain-containing protein)
- Y73B3B.3 (Signal transduction histidine kinase)
- zen-4 (Kinesin-like protein)
